# SMAD protein complex

Organism: Macaca mulatta
Source: Gene Ontology annotations
Aspect: cellular component
Evidence codes: IEA electronic annotation; ISS sequence or structural similarity

A protein complex that consists of only SMAD proteins; may be homomeric or heteromeric. Heteromeric complexes act as transcription factors while homomeric complexes exist but are transcriptionally inactive. Hetero- versus homotrimerization is largely enthalpy driven.

Genes annotated directly (4):
- SMAD3 (SMAD family member 3): part of, IEA
- SMAD2 (SMAD family member 2): part of, IEA
- SMAD4 (SMAD family member 4): part of, IEA
- HMGA2 (high mobility group AT-hook 2): part of, ISS

Further genes annotated to more specific terms (5):
SMAD1, SMAD5, SMAD6, SMAD7, SMAD9

Identifier: GO:0071141
Synonyms: SMAD complex
Parent terms: is a protein-containing complex
Child terms with annotated genes: homomeric SMAD protein complex (3); heteromeric SMAD protein complex (8)
